Organism: Mus musculus
Source: Enrichr library MGI Mammalian Phenotype Level 4 2024
Set type: genes associated with a phenotype
Resource: http://www.informatics.jax.org/

Genes (70):
Adcy1 Adora1 App C1qa Cacna1a Cacng8 Calca Camk2a Camk4 Cc2d1a Ccdc88a Cckbr Cdc42ep4 Chrna2 Clcn3 Dagla Dlg2 Dlgap4 Dner Drd2 Dscaml1 Elfn1 Eps8 Gabbr1 Gabbr2
Gdi1 Gpr88 Grid2 Grik4 Grik5 Grin2a Grin2c Grm1 Grm7 Gsg1l Inpp4a Itpr1 Lrfn2 Lrrc4b Lrrk2 Lypd1 Madd Mapk8ip2 Pfn2 Neto1 Nrg1 Nrxn1 Plcb1 Prkcg Prrt2
Rab3gap1 Rims1 Rora S1pr2 Serpine2 Sez6 Shank3 Slc17a6 Slc17a7 Slc1a3 Slc29a1 Srr Stx1b Syt1 Syt2 Tmem108 Trpc3 Trpc5 Tyrobp Unc13a

Gene set: Abnormal Excitatory Postsynaptic Currents MP:0002910
